Organism: Homo sapiens
Source: Harmonizome
Gene-phenotype associations sourced from curated repositories, GWAS catalogues, animal models and the scientific literature

## Talus Valgus
Genes: SMC1A

## Mobility Limitation
Genes: ABCB6, APOE

## Galactosuria
Elevated concentration of galactose in the urine. (Human Phenotype Ontology, HP_0012023)
Genes: GALE, GALK1, GALT, SKIC3

## Simultanapraxia
Genes: PRNP

## Cushingoid Facies
Genes: G6PC1, LMNA, NR3C1, POMC, PRKACA, XYLT1

## Nephrolithiasis
Formation of stones in the KIDNEY. (Experimental Factor Ontology, EFO_0004253)
Genes: ZNF365

## Dysplastic Testes
Genes: TSPYL1

## Firm Muscles
Genes: GAA, PIEZO2

## Abdomen, Acute
Genes: MEFV, SLC25A10

## Enlarged Metaphyses
Abnormal increase in size of one or more metaphyses. (Human Phenotype Ontology, HP_0003051)
Genes: B3GAT3, CHST3, TRPV4

## Dyskeratosis Congenita
A skin disease characterized by cutaneous pigmentation, premature graying, dystrophy of the nails, leukoplakia of the oral mucosa, continuous lacrimation due to atresia of the lacrimal ducts, often thrombocytopenia, anemia, testicular atrophy in the male carriers and predisposition to cancer. (Human Disease Ontology, DOID_2729)
Genes: ACD

## Acute Dystonia
Genes: CYP2D6, DRD2, SLC19A3, SLC39A14

## Hypervitaminosis
Genes: CYP24A1, FGF23, KL, PTH

## Leg Dystonia
Genes: PARK7

## Blind-Spot Enlargment
Genes: HLA-A

## Lingual Dystonia
Genes: ATP13A2, GNAL, NGLY1, THAP1

## Lip Telangiectasia
Telangiectasia (that is, the presence of small dilated superficial blood vessels) of the lips. (Human Phenotype Ontology, HP_0000214)
Genes: ACVRL1, ENG, LBR, NAGA

## Vermis Hypoplasia
Genes: PIBF1

## Ovarian Cancer
A female reproductive organ cancer that is located_in the ovary. (Human Disease Ontology, DOID_2394)
Genes: BRCA1, BRCA2

## Water-Electrolyte Imbalance
Genes: PCP4

## Thiourea Tasting
Genes: TAS2R38

## Midclavicular Hypoplasia
Underdevelopment of the middle portion of the clavicle. (Human Phenotype Ontology, HP_0006608)
Genes: BMPR1A, PORCN, PTEN

## Prodromal States
Genes: HTR2A, LEP, USH1G

## Ovarian Reserve
Ovarian reserve is a term that is used to determine the capacity of the ovary to provide oocytes that are capable of fertilization resulting in a healthy and successful pregnancy. Ovarian reserve is correlated with levels of FSH and anti-Mullerian hormones. (Experimental Factor Ontology, EFO_0004770)
Genes: GRIN2B, NPR3

## Arteritis
Arterial inflammation. (Human Phenotype Ontology, HP_0012089)
Genes: CYP1A1, HYOU1, PON1, PROC, PTX3

## Pregnancy, Tubal
Genes: CGA, CGB3

## Patellar Hypoplasia
Underdevelopment of the patella. (Human Phenotype Ontology, HP_0003065)
Genes: FLNB, LMX1B, RECQL4, TBX4, ZSWIM6

## Meningism
Genes: CSF2, IFNA2, LAMC2

## Pancreatic Hyperplasia
Hyperplasia of the pancreas. (Human Phenotype Ontology, HP_0006277)
Genes: CDKN1C, IGF2, KCNQ1

## Axillary Freckling
The presence in the axillary region (armpit) of an increased number of freckles, small circular spots on the skin that are darker than the surrounding skin because of deposits of melanin. (Human Phenotype Ontology, HP_0000997)
Genes: MLH1, MSH2, MSH6, NF1, PMS2, SPRED1


Collection: DisGeNET Gene-Phenotype Associations
